Organism: Homo sapiens
Source: miEAA, GO Annotations indirect mature

microRNAs (533):
hsa-miR-5001-5p hsa-miR-125a-5p hsa-miR-3613-3p hsa-miR-513b-5p hsa-miR-1267 hsa-miR-4694-3p hsa-miR-6756-5p hsa-miR-590-3p hsa-miR-4789-3p hsa-miR-552-5p hsa-miR-221-3p hsa-miR-557 hsa-miR-5688 hsa-miR-93-3p hsa-miR-6782-5p hsa-miR-4517 hsa-miR-8052 hsa-miR-371a-5p hsa-miR-3691-3p hsa-miR-141-3p hsa-miR-4755-3p hsa-miR-6757-3p hsa-miR-632 hsa-miR-25-3p hsa-miR-181a-2-3p
hsa-miR-224-3p hsa-miR-6742-5p hsa-miR-7151-3p hsa-miR-1276 hsa-miR-218-5p hsa-miR-4659b-3p hsa-miR-3121-3p hsa-miR-608 hsa-miR-3151-5p hsa-miR-335-3p hsa-miR-508-5p hsa-miR-3156-5p hsa-miR-6847-5p hsa-miR-185-5p hsa-miR-483-5p hsa-miR-5585-5p hsa-miR-124-3p hsa-miR-943 hsa-miR-4325 hsa-miR-4435 hsa-miR-1183 hsa-miR-23c hsa-miR-607 hsa-miR-4300 hsa-miR-483-3p
hsa-miR-3187-3p hsa-miR-133a-3p hsa-miR-410-3p hsa-miR-196a-3p hsa-miR-4726-3p hsa-miR-155-3p hsa-miR-4472 hsa-miR-19a-3p hsa-miR-363-3p hsa-miR-1260b hsa-miR-32-5p hsa-miR-548as-3p hsa-miR-1227-5p hsa-miR-4672 hsa-miR-6722-3p hsa-miR-455-3p hsa-miR-4712-3p hsa-miR-4775 hsa-miR-375-3p hsa-miR-139-3p hsa-miR-6817-5p hsa-miR-6130 hsa-miR-7-2-3p hsa-miR-518c-5p hsa-miR-3680-5p
hsa-miR-6868-5p hsa-miR-484 hsa-miR-3125 hsa-miR-3680-3p hsa-miR-203a-3p hsa-miR-520d-5p hsa-miR-6720-5p hsa-miR-3139 hsa-miR-3152-5p hsa-miR-3919 hsa-miR-18a-5p hsa-miR-7108-3p hsa-miR-539-3p hsa-miR-548p hsa-miR-205-5p hsa-miR-5571-5p hsa-miR-4252 hsa-miR-4736 hsa-miR-6859-5p hsa-miR-4524a-3p hsa-miR-4423-5p hsa-miR-3133 hsa-miR-661 hsa-miR-92b-3p hsa-miR-367-5p
hsa-miR-6081 hsa-miR-16-5p hsa-miR-6778-5p hsa-miR-6127 hsa-miR-5591-5p hsa-miR-146a-5p hsa-miR-2682-3p hsa-miR-744-5p hsa-miR-24-3p hsa-miR-516b-5p hsa-miR-4261 hsa-miR-3196 hsa-miR-1304-5p hsa-miR-3616-5p hsa-miR-6829-3p hsa-miR-6834-5p hsa-miR-4659b-5p hsa-miR-670-3p hsa-miR-3912-3p hsa-miR-6860 hsa-miR-4680-5p hsa-miR-5586-3p hsa-miR-4716-3p hsa-miR-4510 hsa-miR-296-5p
hsa-miR-1228-3p hsa-miR-8063 hsa-miR-708-5p hsa-miR-155-5p hsa-miR-4793-5p hsa-miR-6775-5p hsa-miR-4659a-5p hsa-miR-526b-5p hsa-miR-6804-5p hsa-miR-129-5p hsa-miR-19b-3p hsa-let-7e-5p hsa-miR-4723-5p hsa-miR-499a-5p hsa-miR-527 hsa-miR-4635 hsa-miR-30c-5p hsa-miR-1238-3p hsa-miR-384 hsa-miR-5696 hsa-miR-7846-3p hsa-miR-6815-5p hsa-miR-7153-3p hsa-miR-6824-3p hsa-miR-6077
hsa-miR-1909-3p hsa-miR-30a-5p hsa-miR-216b-5p hsa-miR-4485-5p hsa-miR-373-5p hsa-miR-4747-5p hsa-miR-5189-5p hsa-miR-3164 hsa-miR-3924 hsa-miR-548o-3p hsa-miR-4282 hsa-miR-365b-5p hsa-miR-6134 hsa-miR-4481 hsa-miR-4670-3p hsa-miR-520f-5p hsa-miR-488-5p hsa-miR-466 hsa-miR-5706 hsa-miR-215-3p hsa-miR-6758-5p hsa-miR-6504-3p hsa-miR-548av-5p hsa-miR-4452 hsa-miR-513a-5p
hsa-miR-125a-3p hsa-miR-629-3p hsa-miR-766-3p hsa-miR-203b-3p hsa-miR-3909 hsa-miR-1231 hsa-miR-8054 hsa-miR-34b-3p hsa-miR-4665-5p hsa-miR-5001-3p hsa-miR-376b-3p hsa-miR-4469 hsa-miR-519c-3p hsa-miR-7703 hsa-miR-4539 hsa-miR-6809-3p hsa-miR-6864-3p hsa-miR-1229-3p hsa-miR-214-3p hsa-miR-6731-5p hsa-miR-4525 hsa-miR-4659a-3p hsa-miR-136-3p hsa-miR-585-5p hsa-miR-4306
hsa-miR-8064 hsa-miR-4287 hsa-miR-5007-5p hsa-miR-6499-3p hsa-miR-6819-3p hsa-miR-96-3p hsa-miR-6790-3p hsa-miR-4745-5p hsa-miR-612 hsa-miR-6726-5p hsa-miR-6884-3p hsa-miR-6133 hsa-miR-26b-5p hsa-miR-450b-5p hsa-miR-4644 hsa-miR-764 hsa-miR-7-1-3p hsa-miR-4766-5p hsa-miR-4524b-3p hsa-miR-4773 hsa-miR-519b-3p hsa-miR-1226-5p hsa-miR-9500 hsa-miR-6768-5p hsa-miR-4701-5p
hsa-miR-1234-3p hsa-miR-6721-5p hsa-miR-6512-3p hsa-miR-939-3p hsa-miR-4498 hsa-miR-3928-3p hsa-miR-4768-5p hsa-miR-6732-3p hsa-miR-3934-5p hsa-miR-578 hsa-miR-342-3p hsa-miR-4699-5p hsa-miR-5588-5p hsa-miR-4742-5p hsa-miR-92a-3p hsa-miR-7113-3p hsa-miR-5090 hsa-miR-7111-5p hsa-miR-6760-3p hsa-miR-6762-5p hsa-miR-4762-5p hsa-miR-145-5p hsa-miR-365a-5p hsa-miR-4511 hsa-miR-153-5p
hsa-miR-513c-5p hsa-miR-6515-3p hsa-miR-224-5p hsa-miR-6867-3p hsa-miR-3064-3p hsa-miR-6814-5p hsa-miR-4432 hsa-miR-3194-3p hsa-miR-4684-5p hsa-miR-6873-5p hsa-miR-1323 hsa-miR-6820-5p hsa-miR-519a-3p hsa-miR-7107-5p hsa-miR-4719 hsa-miR-3157-5p hsa-miR-4495 hsa-miR-4774-3p hsa-miR-6831-3p hsa-miR-6824-5p hsa-miR-3175 hsa-miR-27a-3p hsa-miR-7111-3p hsa-let-7a-5p hsa-miR-485-3p
hsa-miR-1304-3p hsa-miR-2053 hsa-miR-17-5p hsa-miR-1233-5p hsa-miR-7850-5p hsa-miR-340-5p hsa-miR-6805-3p hsa-miR-6845-5p hsa-miR-6503-3p hsa-miR-4533 hsa-miR-6736-3p hsa-miR-4668-3p hsa-miR-4763-3p hsa-miR-514b-5p hsa-miR-6798-5p hsa-miR-9-5p hsa-miR-3191-5p hsa-miR-193b-3p hsa-miR-1250-3p hsa-miR-588 hsa-miR-6791-3p hsa-miR-4735-5p hsa-miR-27b-3p hsa-miR-548at-3p hsa-miR-495-3p
hsa-miR-3137 hsa-miR-548aa hsa-miR-3529-3p hsa-miR-378a-5p hsa-miR-3926 hsa-miR-7977 hsa-miR-299-3p hsa-miR-668-3p hsa-miR-583 hsa-miR-6805-5p hsa-miR-6083 hsa-miR-346 hsa-miR-186-3p hsa-miR-3155a hsa-miR-625-5p hsa-miR-376a-3p hsa-miR-133b hsa-miR-548ax hsa-miR-6783-5p hsa-miR-6870-5p hsa-miR-6875-3p hsa-miR-128-1-5p hsa-miR-26a-5p hsa-miR-93-5p hsa-miR-128-3p
hsa-miR-1299 hsa-miR-146a-3p hsa-miR-877-3p hsa-miR-4258 hsa-miR-522-3p hsa-miR-5691 hsa-miR-6507-5p hsa-miR-6090 hsa-miR-6852-3p hsa-miR-4742-3p hsa-miR-548t-3p hsa-miR-2276-5p hsa-miR-8087 hsa-miR-7158-3p hsa-miR-8485 hsa-miR-548s hsa-miR-605-3p hsa-miR-4720-5p hsa-miR-149-5p hsa-miR-615-3p hsa-miR-6129 hsa-miR-1285-3p hsa-miR-652-5p hsa-miR-744-3p hsa-miR-4491
hsa-miR-5693 hsa-miR-6856-5p hsa-miR-6738-3p hsa-miR-1208 hsa-miR-92a-2-5p hsa-miR-17-3p hsa-miR-4278 hsa-miR-573 hsa-miR-4772-3p hsa-miR-4795-5p hsa-miR-567 hsa-miR-143-5p hsa-miR-640 hsa-miR-877-5p hsa-miR-223-5p hsa-miR-4492 hsa-miR-548e-5p hsa-miR-4254 hsa-miR-6865-5p hsa-miR-29b-3p hsa-miR-4288 hsa-miR-4493 hsa-miR-18a-3p hsa-miR-6881-3p hsa-miR-548n
hsa-miR-100-5p hsa-miR-1275 hsa-miR-6827-5p hsa-miR-6792-5p hsa-miR-4769-3p hsa-miR-6766-5p hsa-miR-606 hsa-miR-507 hsa-miR-3672 hsa-miR-4468 hsa-miR-6794-5p hsa-miR-126-5p hsa-miR-4657 hsa-miR-3187-5p hsa-miR-324-5p hsa-miR-10b-3p hsa-miR-1-5p hsa-miR-6890-3p hsa-miR-6071 hsa-miR-6793-5p hsa-miR-29a-3p hsa-miR-6787-3p hsa-miR-330-5p hsa-miR-548k hsa-miR-511-3p
hsa-miR-106a-5p hsa-miR-1298-5p hsa-miR-7159-3p hsa-miR-6833-3p hsa-miR-383-3p hsa-miR-6853-3p hsa-miR-3155b hsa-miR-190a-3p hsa-miR-4454 hsa-miR-372-5p hsa-miR-3690 hsa-miR-6501-5p hsa-miR-8055 hsa-miR-6796-5p hsa-miR-5000-5p hsa-miR-4531 hsa-miR-4482-3p hsa-miR-6759-3p hsa-miR-192-5p hsa-miR-6892-3p hsa-miR-6781-3p hsa-miR-1-3p hsa-miR-1302 hsa-miR-28-5p hsa-miR-548ao-5p
hsa-miR-524-5p hsa-miR-643 hsa-miR-122-5p hsa-miR-6836-3p hsa-miR-326 hsa-miR-6820-3p hsa-miR-4685-3p hsa-miR-5698 hsa-miR-548ap-3p hsa-miR-195-5p hsa-miR-616-5p hsa-miR-4294 hsa-miR-4529-5p hsa-miR-4311 hsa-miR-6821-3p hsa-miR-664b-3p hsa-miR-5196-5p hsa-miR-4799-3p hsa-miR-3199 hsa-miR-183-3p hsa-miR-6840-3p hsa-miR-4257 hsa-miR-510-3p hsa-miR-15a-5p hsa-miR-6817-3p
hsa-miR-6734-5p hsa-miR-1207-5p hsa-miR-3123 hsa-miR-3163 hsa-miR-6778-3p hsa-miR-4778-3p hsa-miR-298 hsa-miR-555 hsa-miR-4317 hsa-miR-6780a-3p hsa-miR-6849-3p hsa-miR-4782-5p hsa-miR-548a-3p hsa-miR-324-3p hsa-miR-3658 hsa-miR-5011-5p hsa-miR-6760-5p hsa-miR-627-3p hsa-miR-7150 hsa-miR-6773-3p hsa-miR-548c-3p hsa-miR-21-5p hsa-miR-586 hsa-miR-199a-3p hsa-miR-620
hsa-miR-4643 hsa-miR-5010-5p hsa-miR-518a-5p hsa-miR-6888-5p hsa-miR-4279 hsa-miR-762 hsa-miR-6732-5p hsa-miR-875-3p hsa-miR-5690 hsa-miR-579-3p hsa-miR-1270 hsa-miR-4298 hsa-miR-15b-5p hsa-miR-6126 hsa-miR-4795-3p hsa-miR-200a-3p hsa-miR-128-2-5p hsa-miR-548ay-3p hsa-miR-8086 hsa-miR-15a-3p hsa-miR-6715b-3p hsa-miR-371b-5p hsa-miR-6828-3p hsa-miR-186-5p hsa-miR-4698
hsa-miR-642a-5p hsa-miR-4724-5p hsa-miR-335-5p hsa-miR-544a hsa-miR-423-3p hsa-miR-548aw hsa-miR-6877-3p hsa-miR-504-3p hsa-miR-3128 hsa-miR-1915-3p hsa-miR-382-3p hsa-miR-6764-5p hsa-miR-8085 hsa-miR-3685 hsa-miR-4447 hsa-miR-125b-5p hsa-miR-367-3p hsa-miR-3944-5p hsa-miR-1253 hsa-miR-569 hsa-miR-4651 hsa-miR-297 hsa-miR-652-3p hsa-miR-6764-3p hsa-miR-920
hsa-miR-5700 hsa-miR-3916 hsa-miR-491-5p hsa-miR-6877-5p hsa-miR-202-3p hsa-miR-505-5p hsa-miR-4715-3p hsa-miR-191-5p

microRNA set: 3'-UTR-mediated mRNA stabilization (GO:0070935)
